# H4

Organism: Homo sapiens
Source: Harmonizome dataset CCLE Cell Line Gene CNV Profiles
Set type: cell line
Association: gene-cell line associations by copy number variation of gene across cell lines
Measurement: copy number variation by microarray

High copy number (737):
PPP2R1A, IMPG1, UACA, IZUMO2, SNAR-B1, SNAR-D, SNAR-B2, LINC01530, NAPSA, STARD3NL, ZNF175, SIGLEC6, SIGLEC12, MIR1200, AOAH-IT1, AOAH, HERPUD2, ANLN, MATCAP2, VPS41, CFAP144P1, EEPD1, AMPH, IGLON5, CLDND2,
NKG7, ETFB, C19orf84, LIM2, VSIG10L, LOC100129083, SIGLEC10, VN1R4, VN1R2, ZNF677, NEUROD6, AQP1, ADCYAP1R1, GHRHR, MYO6, DPY19L2P1, GARS1, LOC401320, GGCT, NOD1, DKFZP586I1420, MIR550B1, MIR550A1, FKBP14, MTURN,
ZNRF2, PLEKHA8, SCRN1, PRR15, MYBPC2, ASPDH, JOSD2, LRRC4B, SYT3, GARIN5A, POLD1, EMC10, NR1H2, SPIB, SNAR-F, C19orf81, NAPSB, LOC100506497, TRIL, CPVL, WIPF3, GPR141, SFRP4, EPDR1, NME8,
CLEC11A, SHANK1, SEPTIN7, LOC100506895, MIR3943, MRPL32, C7orf25, PSMA2, STK17A, COA1, HPSE2, MPLKIP, POU6F2-AS1, YAE1, LOC646999, RALA, LINC00265, CDK13, MIR550A2, MIR550B2, ZNRF2P1, LINC00997, LSM5, LOC100130673, AVL9,
DPY19L1P1, ZNF836, GLI3, ZNF160, ZNF702P, ZNF816, ZNF347, ZNF415, TBX20, PPP1R17, INMT, CRHR2, NPSR1-AS1, NPSR1, INMT-MINDY4, MINDY4, ITPRID1, LOC401324, DPY19L1, JAZF1-AS1, RP9, CREB5, CHN2, URGCP, MRPS24,
URGCP-MRPS24, BLVRA, UBE2D4, POLR2J4, ARHGAP8, LOC100505912, KCNIP4-IT1, ELMO1, ADGRA3, INHBA-AS1, INHBA, ZNF614, ZNF841, ZNF616, NT5C3A, KBTBD2, RP9P, GBA3, OSBPL3, NPY, GSDME, PALS2, CLK2P1, CCDC126, FAM221A,
NUP42, TRA2A, RPS2P32, ZNF350, GPNMB, MALSU1, IGF2BP3, NPVF, CYCS, SPMIP4, ZNRF2P2, DPY19L2P3, MIR550A3, CPAMD8, LOC100506178, IL6, TOMM7, SNORD93, HYCC1, MIR148A, HOXA1, HOXA2, HOTAIRM1, TAX1BP1, JAZF1,
FCAR, LOC646762, SNX10, CBX3, KIAA0087, LINC02860, HNRNPA2B1, NFE2L3, SKAP2, LOC441204, LOC541473, FERD3L, TWIST1, NCR1, NLRP7, ZNF665, ZNF667, HOXA11-AS, HOTTIP, HOXA13, HOXA11, PDE1C, HOXA10, MIR196B, HOXA10-AS,
HOXA10-HOXA9, HOXA3, HOXA4, HOXA7, HOXA9, HOXA5, HOXA-AS3, HOXA6, RPL23P8, SP4, BMPER, CDCA7L, AP5Z1, MIR4656, FOXK1, SP8, COXFA4, PRPS1L1, SNX13, ZNF432, ABCB5, ZNF321P, ZNF816-ZNF321P, HECW1, LAIR2,
LILRA2, KIR3DX1, ZNF615, ITGB8, KLHL7-DT, SMIM17, ZNF835, ZIM2, TMEM196, TFAMP1, PSMG3, PSMG3-AS1, MACC1-AS1, MACC1, BBS9, FKBP9, ZFP28, ICA1, TARP, ZDHHC4, INTS15, ZNF853, ZNF12, GRID2IP, FAM220A,
KDELR2, RAC1, ZNF582-DT, ZNF583, ZNF542P, ZNF582, EVX1, HIBADH, CYTH3, PHF14, DAGLB, NLRP2, RAPGEF5, TMEM86B, PMS2CL, PPP6R1, HSPBP1, NLRP5, KLHL7, TMEM106B, SCIN, ARL4A, CRPPA-AS1, MIOS, RPA3,
PRR5-ARHGAP8, UMAD1, EPS8L1, ZNF628, NAT14, SHISA7, UBE2S, ISOC2, GP6, ZSCAN5B, GALP, ZNF444, TMEM150B, BRSK1, RPL28, COX6B2, TMEM238, TMEM190, GARIN5B, KMT5C, IL11, RDH13, ZNF470, POLR1F, MIR3146,
BZW2, MRM2, MEOX2, NUDT1, SNX8, INTS1, GLCCI1, TMEM184A, MAFK, ELFN1, CHST12, MIR4655, MICALL2, EIF3B, TSPAN13, MAD1L1, AGR2, PER3P1, ZSCAN5A, ZNF71, AIMP2, EIF2AK1, TNNT1, PTPRH, DNAAF3,
TNNI3, SYT5, USP42, CARD11, PAPOLB, RADIL, DNAH11, MMD2, RNF216P1, NDUFA3, RBAKDN, RBAK, RBAK-RBAKDN, OCM, TFPT, LENG1, CNOT3, TMC4, PRPF31, HNRNPA1P10, MBOAT7, SLC29A4, TSEN34, STK31, LAIR1,
NLRP8, LILRA4, LILRB5, LILRA5, LILRB2, LENG9, CDC42EP5, LENG8, C1GALT1, TTYH1, SBK2, SBK3, SSC5D, FIZ1, ZNF579, ANKMY2, SOSTDC1, RNF216-IT1, TNRC18, ZNF787, FLJ25758, ADGRE4P, NLRP13, RNF216, THSD7A,
MIR339, NXPH1, AMZ1, TTYH3, BRAT1, MIR4648, LFNG, AGR3, ACTB, FSCN1, FBXL18, MIR589, AHR, FLJ44511, PDGFA, ZNF815P, PMS2, WIPI2, MIR4752, RPS9, STEAP1B, FOXL3-OT1, LOC442497, FAM20C, COL28A1,
NLRP4, NLRP11, PPP1R12C, ZNF524, ZNF865, LRRC72, CCDC106, ZNF580, ZNF581, U2AF2, ZNF784, VWDE, ZFAND2A, UNCX, LOC100131257, GPR146, GPER1, ADGRE1, HDAC9, DGKB, GET4, ADAP1, SUN1, PRKAR1B, DNAAF5,
PLEKHM2, GNA12, SEPTIN7P2, RNY5, ADCY1, IGFBP1, IGFBP3, CRPPA, PDLIM5, LILRA3, CDC14C, INSR, LOC253044, LINC02902, LINGO1, MBD3L2, MBD3L3, MBD3L4, MBD3L5, ZNF557, PIK3C2G, IQCE, LINC00525, OR52N1, PKD1L1-AS1,
CHLSN, VWC2, SUGCT, EPN1, ZNF812P, TNS3, FAM32A, CIB3, CACNG6, CACNG8, MIR935, CYP2W1, COX19, HSPB6, PROSER3, LIN37, U2AF1L4, PSENEN, IGFLR1, SUN3, HUS1, C7orf57, ZPBP, SPMIP7, UPP1,
CCZ1, LILRB3, HSH2D, HMG20A, PKD1L1, KLF2, AP1M1, OR10H5, OR10H1, UCA1, CACNG7, PRKCG, RAB8A, KMT2B, ZNF890P, KRTDAP, DMKN, LOC100506469, TMEM147, GAPDHS, SBSN, FIGNL1, UPK1A-AS1, ETV2, UPK1A,
ZBTB32, COX6B1, IKZF1, RBM42, HAUS5, NLRP9, LRFN3, HCST, TYROBP, LILRA6, LINC00957, POLM, AEBP1, MYL7, POLD2, PGAM2, DBNL, GCK, YKT6, MIR4649, NPHS1, NFKBID, APLP1, KIRREL2, FFAR2,
CYP4F24P, PURB, MIR4657, OGDH, SNORA9, SNHG15, MYO1G, SNORA5A, SNORA5B, SNORA5C, EPS15L1, LOC100130849, POU6F2, ATP4A, LINC00661, ABCA13, TMED4, DDX56, NPC1L1, OR10H4, DDC-AS1, CYP4F11, DDC, ALKBH6, CLIP3,
SDHAF1, SYNE4, ZNF726, CYP4F2, TPM4, CAMK2B, OR52N5, PRODH2, COX7A1, LOC100128682, OR10H3, POM121L12, PPIA, H2AZ2, NACAD, FASTKD4, RAMP3, ZMIZ2, LINC00905, CYP4F3, THAP8, ZNF675, ZNF681, OR10H2, POLR2I,
TBCB, CAPNS1, MIR222, MIR221, CCM2, TSLIG3C, RASGRP4, RPSA2, CYP4F8, GARRE1, NUDCD3, EIF3K, MAP4K1, LGALS4, GRB10, RASAL3, MIR3147, UBE2R2, GUSBP10, ZNF479, COBL, WDR62, PDCD2L, GGN, SPRED3,
PSMD8, GPI, ZNF302, LSM14A, HNRNPL, RINL, RYR1, PGLYRP2, CYP4F22, CAPN12, LGALS7B, LGALS7, ECH1, SLC7A10, LRP3, FBXO17, MRPS12, SARS2, AKAP8, AKAP8L, WIZ, MIR1470, ZNF792, SCN1B, GRAMD1A,
FXYD3, HPN, LGI4, FXYD7, FXYD1, HPN-AS1, FAM187B, ZNF716, CCER2, NFKBIB, SIRT2, DKFZp434L192, SNORD121A, FBXO27, CDYL2, HAMP, USF2, MIR5196, CD22, FFAR1, FXYD5, WTIP, SCGB1B2P, UBA2, SCGB2B2,
SCGB2B3P, YIF1B, CATSPERG, KCNK6, C19orf33, SPINT2, PPP1R14A, DPF1, LINC00904, LOC400685, ACTN4, LSR, LOC650226, EPHA4, UBAP2, MAG, ETV1, ACP7, WDR88, ZNF30, ZNF181, ZNF599, SIPA1L3, ERVV-1, PAK4,
PHKG1, SUMF2, CCZ1B, ERVV-2, SYCN, NCCRP1, BTNL9, CHCHD2, NUPR2, CCT6A, SNORA15, NIPSNAP2, PSPH, SEPTIN14, MRPS17, ZNF713, MRPS23, CUEDC1, IFNL3, FKBP9P1, SNORD96A, TRIM41, MIR4638, SNORD95, RACK1,
PHYKPL, HNRNPAB, TAS2R46, HPVC1, LINC01446, GMCL2, ZNF354A, TRIM52, CLK4, TRIM7, AACSP1, ZFP2, ZNF454, GRM6, ZNF879, ZNF354C, OR2V1, OR2V2, RMND5B, NHP2, PROP1, CYP4F12, SLC2A9, ZNF354B, N4BP3,
VOPP1, TTL, POLR1B, CHCHD5, CD44, SPATA31A6, LOC728554, LANCL2, RUFY1, RASGEF1C, RSRP1, COL23A1

Low copy number (454):
TSLIG3A, LOC100288911, VENTXP7, RMDN2, FEZ2, MYADML, EIF2AK2, MED11, CEBPZOS, GPATCH11, ARRB2, CXCL16, QPCT, RASGRP3, SULT6B1, CEBPZ, DEFB118, CYP1B1, LINC00348, PELP1, PRKD3, MIR548O2, ZMYND15, MIR4791, RBP4,
KCNH8, SATB1, FFAR4, PAPSS2, EFHB, PP2D1, PTEN, KLLN, CFL1P1, RNLS, STRN, SYN2, HIVEP2, NDUFAF7, HEATR5B, LOC339862, RAB5A, KAT2B, CDC42EP3, STAM, ISL2, VIT, MOXD1, HMCN1, EIPR1,
SMTNL2, NMUR2, SNORD92, SNORD53, WDR43, CLIP4, TMCC3, CT45A2, PRDM2, TRMT61B, PCARE, SPDYA, PPP1CB, LOC100505716, CT45A3, CYP1B1-AS1, SCAPER, DTX3, B4GALNT1, SLC26A10P, ARHGEF25, TSPAN31, MARCHF9, AGAP2, CDK4,
AGAP2-AS1, PLB1, FOSL2, DMBT1, EIF2B4, SNX17, GTF3C2-AS1, DNAJC5G, MPV17, ZNF513, GTF3C2, PPM1G, FTH1P3, IFT172, FNDC4, KRTCAP3, TRIM54, SLC30A3, UCN, GCKR, NRBP1, EMILIN1, KHK, OST4, ABHD1,
TCF23, SLC5A6, PRR30, CGREF1, PREB, CRIM1, SPATA31H1, CIMIP2C, CIB4, ATRAID, YPEL5, DCTN2, MBD6, DDIT3, MARS1, PIP4K2C, TYRP1, CCDC121, GPN1, SUPT7L, SLC4A1AP, CENPA, MRPL33, AGBL5, TMEM214,
MAPRE3, HADHB, SELENOI, OS9, PCAT1, KCNK3, BABAM2-AS1, TLL2, SLC35F6, HADHA, GAREM2, ADGRF3, LCLAT1, KIF5A, RBKS, MIR4263, MIR31HG, RDH14, DPYSL5, DRC1, CENPO, PTRHD1, NEK11, TOGARAM2, MIR558,
MIR4765, GEN1, MSGN1, RAD51AP2, OTOF, ZNF383, NT5C1B, NT5C1B-RDH14, ZNF512, LTBP1, NUP62, IL4I1, EHD3, LBH, LOC100271832, PFN4, SF3B6, FKBP1B, TP53I3, ITSN2, ZNF790, SMC6, LINC00954, TTC32, MATN3,
MIR4757, OSR1, RAB10, KIF3C, YIPF4, NLRC4, SPAST, SLC30A6, DPY30, MFSD2B, WDCP, SRD5A2, FAM228A, ADCY3, ZNF790-AS1, VSNL1, LAPTM4A, RHOB, MIR1301, ZNF585B, ZNF585A, ATAD1, CYRIA, DTNB, NCOA1,
LGALS9B, MYCNOS, MYCN, FAM228B, KCNIP1, ZNF345, TRIM64B, LGALS13, EID2B, SELENOV, LOC100129935, LGALS16, EID2, LGALS17A, POMC, DNAJC27, CNTLN, GDF7, ZNF420, APOB, RPS6KA6, ASXL2, LRRC20, TRAPPC12, ADI1,
RNASEH1, RNASEH1-DT, ZNF829, LDAH, TUSC7, BIRC6, TBC1D5, UBXN2A, PUS7, CAPN14, APOE, TOMM40, NECTIN2, BCL3, CEACAM16, MIR4531, CEACAM19, LINC01304, RPS7, PUM2, RSPH6A, DNMT3A, EFR3B, LOC645949, FBXO46,
KCNS3, ZNF568, MIR642B, MIR642A, CSTPP1, IGSF23, LINC00662, ZNF180, ZNF229, DMWD, DMPK, ROBO2, DDX1, XDH, CBLC, TRAPPC6A, APOC1P1, APOC1, APOC4, CLASRP, APOC4-APOC2, RELB, PPP1R37, GEMIN7, ZNF296,
BCAM, APOC2, BLOC1S3, EXOC3L2, GIPR, SNRPD2, QPCTL, TTC27, COLEC11, MADD, MYBPC3, PSMC3, RAPSN, ACP2, NR1H3, ARFGAP2, DDB2, PACSIN3, SYMPK, NANOS2, FOXA3, IRF2BP1, MYPOP, SIX5, LOC388553,
GPR4, EML2-AS1, MIR330, EML2, WDR35, MYT1L-AS1, LOC100505835, PXDN, CLPTM1, CEACAM22P, ATAD2B, IGFL4, PVR, MIR3125, NKPD1, NOVA2, SLC39A13, LINC00906, UQCRFS1, PGCKA1, ZNF385D, BNC2, ERCC1, POLR1G, PPM1N,
FOSB, RTN2, LOC100506474, PPP1R13L, ARSB, ELSPBP1, LOC400940, PGLYRP1, MIR769, CCDC61, MIR4262, NTSR2, MORN3, SOX11, LOC100506274, MAP2K2, LRP4, CYS1, KLF11, VASP, DNAJC27-AS1, LINC00570, CEACAM20, SILC1, TRIB2,
VSTM2B, LRATD1, ORAI1, LINC00486, ODC1, SNORA80B, KCNF1, PDIA6, ACP1, MIR4261, RRM2, GRHL1, TMEM18, ERCC4, LINC01115, CPSF3, ITGB1BP1, IAH1, E2F6, LINC00487, ZNF284, MARK4, CKM, BSPH1, GALNT14,
LPIN1, GRASLND, MIR4429, CAPN13, SLC66A3, ATP6V1C2, LINC01249, ALKAL2, BFAR, MIR365A, MIR193B, ID2, KIDINS220, ADAM17, LCE1E, ZNF45, LOC100379224, ZNF221, ZNF225, ZNF155, ZNF224, ZNF230, ZNF234, ZNF112, ZNF235,
TMEM120B, ZNF285, CIMIP5, BABAM2, ZNF222, ZNF223, LCE1D, MRTFB, SH3YL1, OPA3, TPO, ZBTB7A, EEF2, SNORD37, LOC100505715, ZNF226, ZNF227, ZNF233, RSAD2, CMPK2, GREB1, FLJ33534, MDGA2, H1-7, KDM2B,
ROCK2, MBOAT2, PIAS4, ZNF404, PLA2G10, GSTTP2, RNF144A, PARN, YWHAQ, ZMYM1, ZNF283, SFPQ, UBE2Q2P2, HPCAL1, CAD, C1orf216, CLSPN, ZMYM6, NCDN, ETS1, SDC1, ADAMTSL3, TFAP2E, PSMB2, LOC653160,
TMEM35B, AGO1, PDE4A, ABCC6P2
